# ovarian cancer

Organism: Xenopus tropicalis
Source: Alliance of Genome Resources disease annotations
Evidence codes: IEA electronic annotation

A female reproductive organ cancer that is located in the ovary.

Associated genes (156):
- hif1a (hypoxia inducible factor 1 subunit alpha): marker via orthology, IEA based on HIF1A (Hsa)
- camk2n1: implicated via orthology, IEA based on CAMK2N1 (Hsa)
- rad51: implicated via orthology, IEA based on RAD51 (Hsa)
- prss8: marker via orthology, IEA based on PRSS8 (Hsa)
- mhc1-uca: implicated via orthology, IEA based on HFE (Hsa)
- smad4: implicated via orthology, IEA based on SMAD4 (Hsa)
- comt: marker via orthology, IEA based on COMT (Hsa) | implicated via orthology, IEA based on COMT (Hsa)
- mhc1-uba15: implicated via orthology, IEA based on HFE (Hsa)
- calr: marker via orthology, IEA based on CALR (Hsa)
- camk2n2 (calcium/calmodulin-dependent protein kinase II inhibitor 2): implicated via orthology, IEA based on CAMK2N1 (Hsa)
- mhc1-uba7.2 (major histocompatibility complex, class 1, UB alpha chain, subfamily 7, member 2): implicated via orthology, IEA based on HFE (Hsa)
- LOC116406461: implicated via orthology, IEA based on UGT1A1 (Hsa)
- cbs: implicated via orthology, IEA based on CYS4 (Sce)
- shmt1: marker via orthology, IEA based on SHMT1 (Hsa)
- mmp1: marker via orthology, IEA based on MMP8 (Hsa) | implicated via orthology, IEA based on MMP1 (Hsa)
- pms2: implicated via orthology, IEA based on PMS2 (Hsa)
- LOC100490728: implicated via orthology, IEA based on HFE (Hsa)
- nbn: implicated via orthology, IEA based on NBN (Hsa)
- mhc1-uba16.3: implicated via orthology, IEA based on HFE (Hsa)
- pebp1: marker via orthology, IEA based on PEBP1 (Hsa)
- apc: implicated via orthology, IEA based on Apc (Mmu)
- LOC100485347: marker via orthology, IEA based on KLK6 (Hsa)
- LOC100494743: marker via orthology, IEA based on ICAM1 (Hsa)
- LOC100489735: marker via orthology, IEA based on MMP8 (Hsa)
- LOC100490385: implicated via orthology, IEA based on GSTP1 (Hsa)
- mhc1-uba16: implicated via orthology, IEA based on HFE (Hsa)
- LOC100485189: marker via orthology, IEA based on KLK6 (Hsa)
- crkl (v-crk avian sarcoma virus CT10 oncogene homolog-like): marker via orthology, IEA based on CRKL (Hsa)
- mhc1-uba14: implicated via orthology, IEA based on HFE (Hsa)
- LOC100496615: marker via orthology, IEA based on ANG (Hsa)
- tnfrsf1a: marker via orthology, IEA based on TNFRSF1A (Hsa)
- ovca2: marker via orthology, IEA based on OVCA2 (Hsa)
- tubb1: implicated via orthology, IEA based on TUB2 (Sce)
- mhc1-uba13.4: implicated via orthology, IEA based on HFE (Hsa)
- ccn2: marker via orthology, IEA based on CCN2 (Hsa)
- mre11: implicated via orthology, IEA based on MRE11 (Sce)
- sod2: implicated via orthology, IEA based on SOD2 (Hsa)
- ywhaq: marker via orthology, IEA based on SFN (Hsa)
- runx3 (RUNX family transcription factor 3): implicated via orthology, IEA based on RUNX3 (Hsa)
- lef1: implicated via orthology, IEA based on LEF1 (Hsa)
- prkca: implicated via orthology, IEA based on PRKCA (Hsa)
- mhc1-uba13.2: implicated via orthology, IEA based on HFE (Hsa)
- ddr1: marker via orthology, IEA based on DDR1 (Hsa)
- erbb2: implicated via orthology, IEA based on ERBB2 (Hsa)
- mbl2: marker via orthology, IEA based on MBL2 (Hsa) | implicated via orthology, IEA based on MBL2 (Hsa)
- pot1: implicated via orthology, IEA based on POT1 (Hsa)
- azgp1 (provisional): implicated via orthology, IEA based on HFE (Hsa)
- pten: implicated via orthology, IEA based on PTEN (Hsa)
- ogg1: implicated via orthology, IEA based on OGG1 (Hsa)
- mhc1-uba4: implicated via orthology, IEA based on HFE (Hsa)
- nasp: marker via orthology, IEA based on NASP (Hsa)
- fgf7: marker via orthology, IEA based on FGF7 (Hsa)
- tbx3: marker via orthology, IEA based on TBX3 (Hsa)
- cd82: marker via orthology, IEA based on CD82 (Hsa), Cd82 (Rno)
- fermt3: marker via orthology, IEA based on Fermt3 (Rno)
- XB5802829: marker via orthology, IEA based on ANG (Hsa)
- mhc1-uba7.4 (major histocompatibility complex, class 1, UB alpha chain, subfamily 7, member 4): implicated via orthology, IEA based on HFE (Hsa)
- pebp1.2: marker via orthology, IEA based on PEBP1 (Hsa)
- hmga2: implicated via orthology, IEA based on HMGA2 (Hsa)
- timp1: marker via orthology, IEA based on TIMP1 (Hsa)
- serpinc1: marker via orthology, IEA based on Serpinc1 (Rno)
- fgf1: marker via orthology, IEA based on FGF1 (Hsa)
- ccng1: implicated via orthology, IEA based on CCNG1 (Hsa)
- mhc1-uba12: implicated via orthology, IEA based on HFE (Hsa)
- LOC100487533: marker via orthology, IEA based on KLK6 (Hsa)
- ube2i: marker via orthology, IEA based on UBE2I (Hsa)
- tubb2b: implicated via orthology, IEA based on TUB2 (Sce)
- egf (epidermal growth factor): marker via orthology, IEA based on EGF (Hsa)
- msh6: implicated via orthology, IEA based on MSH6 (Sce)
- ercc1: marker via orthology, IEA based on ERCC1 (Hsa)
- nos3: implicated via orthology, IEA based on NOS3 (Hsa)
- cyp19a1: implicated via orthology, IEA based on CYP19A1 (Hsa)
- mhc1-uda: implicated via orthology, IEA based on HFE (Hsa)
- tsg101: marker via orthology, IEA based on TSG101 (Hsa)
- f7: marker via orthology, IEA based on F7 (Hsa)
- eef1a2: implicated via orthology, IEA based on EEF1A2 (Hsa)
- pole: implicated via orthology, IEA based on POL2 (Sce)
- mhc1-uaa: implicated via orthology, IEA based on HFE (Hsa)
- LOC100491547: marker via orthology, IEA based on MMP8 (Hsa)
- LOC101730710: implicated via orthology, IEA based on GSTP1 (Hsa)
- tubb4b: implicated via orthology, IEA based on TUB2 (Sce)
- met: marker via orthology, IEA based on MET (Hsa)
- pik3ca: implicated via orthology, IEA based on PIK3CA (Hsa), Pik3ca (Mmu)
- ghrh: marker via orthology, IEA based on GHRH (Hsa)
- stat3.2: implicated via orthology, IEA based on STAT3 (Hsa)
- nme2: marker via orthology, IEA based on NME1 (Hsa), NME2 (Hsa); IEA based on NME1 (Hsa)
- mhc1-uba2.2: implicated via orthology, IEA based on HFE (Hsa)
- esr1 (estrogen receptor 1): marker via orthology, IEA based on Esr1 (Rno)
- mhc1-uba13.3: implicated via orthology, IEA based on HFE (Hsa)
- cldn4: implicated via orthology, IEA based on CLDN4 (Hsa)
- utrn: marker via orthology, IEA based on UTRN (Hsa)
- spdef: marker via orthology, IEA based on SPDEF (Hsa)
- ugt1a1: implicated via orthology, IEA based on UGT1A1 (Hsa)
- nrg1: marker via orthology, IEA based on NRG1 (Hsa)
- mhc1-uba6: implicated via orthology, IEA based on HFE (Hsa)
- mhc1-uba7.6: implicated via orthology, IEA based on HFE (Hsa)
- htra2: marker via orthology, IEA based on HTRA2 (Hsa)
- itga8: implicated via orthology, IEA based on ITGA8 (Hsa)
- wwtr1: implicated via orthology, IEA based on yki (Dme)
- cdh13 (cadherin 13): implicated via orthology, IEA based on CDH13 (Hsa)
- myo6: implicated via orthology, IEA based on MYO6 (Hsa)
- cd59: implicated via orthology, IEA based on CD59 (Hsa)
- cdh3: implicated via orthology, IEA based on CDH1 (Hsa)
- fanca: implicated via orthology, IEA based on FANCA (Hsa)
- jak1: implicated via orthology, IEA based on JAK1 (Hsa)
- LOC100494903: marker via orthology, IEA based on ICAM1 (Hsa)
- mhc1-uba13: implicated via orthology, IEA based on HFE (Hsa)
- mhc1-uba16.2: implicated via orthology, IEA based on HFE (Hsa)
- bard1: implicated via orthology, IEA based on BARD1 (Hsa)
- tubb3: implicated via orthology, IEA based on TUB2 (Sce)
- tubb6: implicated via orthology, IEA based on TUB2 (Sce)
- ptgs1: marker via orthology, IEA based on PTGS1 (Hsa)
- ebag9: marker via orthology, IEA based on EBAG9 (Hsa)
- slco1b3: marker via orthology, IEA based on SLCO1B3 (Hsa)
- mhc1-uba1.2: implicated via orthology, IEA based on HFE (Hsa)
- ctnnb1: implicated via orthology, IEA based on CTNNB1 (Hsa), Ctnnb1 (Mmu)
- comt.2: implicated via orthology, IEA based on COMT (Hsa) | marker via orthology, IEA based on COMT (Hsa)
- efemp2: marker via orthology, IEA based on EFEMP2 (Hsa)
- angpt1: marker via orthology, IEA based on ANGPT1 (Hsa)
- opcml: implicated via orthology, IEA based on OPCML (Hsa)
- spint1: marker via orthology, IEA based on SPINT1 (Hsa)
- apob: implicated via orthology, IEA based on APOB (Hsa)
- yap1: implicated via orthology, IEA based on YAP1 (Hsa), yki (Dme)
- jup: implicated via orthology, IEA based on JUP (Hsa)
- mhc1-uba5: implicated via orthology, IEA based on HFE (Hsa)
- mr1l (major histocompatibility complex, class I-related like): implicated via orthology, IEA based on HFE (Hsa)
- anxa7: marker via orthology, IEA based on ANXA7 (Hsa)
- smad2: implicated via orthology, IEA based on SMAD2 (Hsa)
- hdac3: marker via orthology, IEA based on HDAC3 (Hsa)
- tubb4a: implicated via orthology, IEA based on TUB2 (Sce)
- msh2: implicated via orthology, IEA based on MSH2 (Sce)
- cdh1: implicated via orthology, IEA based on CDH1 (Hsa)
- pecam1: marker via orthology, IEA based on PECAM1 (Hsa)
- cd9: marker via orthology, IEA based on CD9 (Hsa)
- LOC100135405: implicated via orthology, IEA based on COMT (Hsa) | marker via orthology, IEA based on COMT (Hsa)
- fgf2: marker via orthology, IEA based on FGF2 (Hsa)
- brca2: implicated via orthology, IEA based on BRCA2 (Hsa); IEA based on BRCA2 (Hsa), brca2 (Dre)
- stat3: implicated via orthology, IEA based on STAT3 (Hsa)
- gsta4: implicated via orthology, IEA based on GSTA1 (Hsa)
- il10: marker via orthology, IEA based on IL10 (Hsa)
- f2: marker via orthology, IEA based on F2 (Hsa)
- aurka: implicated via orthology, IEA based on AURKA (Hsa)
- mhc1-uba7.5 (major histocompatibility complex, class 1, UB alpha chain, subfamily 7, member 5): implicated via orthology, IEA based on HFE (Hsa)
- akt1: implicated via orthology, IEA based on AKT1 (Hsa)
- tubb: implicated via orthology, IEA based on TUB2 (Sce)
- tff3: marker via orthology, IEA based on TFF1 (Hsa)
- mhc1-uba7.3: implicated via orthology, IEA based on HFE (Hsa)
- tymp: marker via orthology, IEA based on TYMP (Hsa)
- ilk: marker via orthology, IEA based on ILK (Hsa)
- brca1: implicated via orthology, IEA based on BRCA1 (Hsa)
- LOC100496158: implicated via orthology, IEA based on GSTA1 (Hsa)
- rassf1: implicated via orthology, IEA based on RASSF1 (Hsa)
- tnf: marker via orthology, IEA based on TNF (Hsa)
- LOC116412004: implicated via orthology, IEA based on MUC16 (Hsa)
- fas: marker via orthology, IEA based on FAS (Hsa)
- apex1: implicated via orthology, IEA based on APEX1 (Hsa)

Further genes annotated to more specific terms (88):
kit map2k1 arid1a dusp1 cap1 bsg palb2 prkci cyp24a1 srsf3 mtus1 plk1 prkcz ccnb1 cd44 socs1 map2k4 gstt1 fgfr2 cdkn2b ccnb1.2 sparc pak1 pou5f3.2 inha
LOC100494927 kif1b rad51c bmp7 cabin1 pou5f3 mgmt ntm sall4 daxx casp6 tab2 stk11 amhr2 vegfd ptgs2 rad51d cav1 vegfb letmd1 wt1 ercc2 mmp13l ptk2 pou5f3.3
ehf vegfa rhoc timp4 map2k6 arhgef10l st14 ccne1 akt2 hras plk3 tp53 six1 ncam1 aspm brd7 rhoa.2 fhit l1cam ptges ccnd1 fubp1 lhcgr sgk1 nras
amh fancf kras akap6 gstm1 krasl ccr2 prkar2b ccnd2 kiss1 foxl2 edn1 socs2

Identifier: DOID:2394
Synonyms: cancer of ovary; malignant ovarian tumor; malignant tumour of ovary; ovarian cancers; ovary cancer; ovary cancers
Parent terms: is a female reproductive organ cancer; is a endocrine gland cancer; is a Ovarian Neoplasms
Child terms with annotated genes: ovary epithelial cancer (80); ovarian germ cell cancer (1); granulosa cell tumor (16); dysgerminoma (8); hereditary breast ovarian cancer syndrome (5)
